PLAG1 (PLAG1 zinc finger)
Homo sapiens, ChEA3 tissue library, breast

Content: genes co-expressed with the factor in samples of this tissue

Co-expressed genes (300):
AC004386.4, RP11-628J14.1, APOOL, MARCKSL1P2, TTC33, GTF2H5, CEP41, APLF, TNFSF13B, SIX3, RP11-179A10.2, Z97634.3, U47924.6, RP11-154D6.2, TPT1P4, UBXN11, RP11-24B13.2, CCNI2, AC006509.7, SVBP, SHOX, SLC60A2P1, SPATA4, NEUROD1, KLRG1,
GANC, CDC14B, NEXN, RSPH9, CDIN1, RBM22P2, ARHGAP18, SCYL3, RNF168, KIF9, FRMD4B, CAMK4, SREK1IP1, RP11-24C14.1, PCDHGA10, ZBED11, STMP1, ASB8, GRK4, MTRF1L, SLITRK2, RPL23AP71, CEP44, BBIP1, RP11-38O23.4,
CARD16, FOXP1, SKAP2, SYT11, NABP1, TZMP1, RP5-928E24.4, CRIPT, CNEP1R1, CCDC7, LCMT2, QTMAN, SLITRK5, GDPGP1, PCYT1B, RP11-177B4.1, MIER1, MLLT3, CD226, CASP6, ARG2, SLC24A2, PGM2L1, PTMAP5, LIPH,
SLA2, ZCCHC17, TMEM233, EEF1A1P31, LYRM1, RP11-324H7.1, HMGN5, AL356053.1, EML6, FYB1, ACVR2A, RAB12, PLEKHA3, APOBEC3C, BICC1, RRN3P3, RDH11, PDK1, SPATA17, TBPL1, FGFR1OP2, RPL21P11, ZSWIM7, SFT2D3, IGF2BP3,
ZNF438, P2RY1, PAQR8, CARF, ZNF271P, PHF5AP1, GCSAML, CNNM2, UQCR11, PLCE1, ZNF735, MAPRE2, OSBPL6, FTH1P10, CNTLN, RNASEK-C17orf49, RGS10, STARD3NL, ANGPT4, SCLT1, NTNG1, RBX1, TRIM58, ING2, RPSAP18,
RPSAP48, LYPD4, RIPOR2, UBE2W, VN1R46P, SGTB, SLC35G1, PCGF5, RPL17P2, NDUFA6, DIMT1, ITGAE, HTR2A, SDAD1P1, PHKG1, AGPS, PHACTR1, DPP6, SDHAF2, VENTXP4, COX4I1P2, CHCHD7, GPR18, PRELID2, CA13,
DCP1A, MTATP6P2, MFSD2B, CHRNE, RP11-484L7.1, RAD54L2, GFI1, RPS7P12, PLEKHA8P1, RP11-632K20.7, RHD, UBE2D4, OR8B7P, RPSAP4, RP11-697H10.1, PIGHP1, MTF2, XXYAC-YRM2136_A.2, MYL6P4, BTN3A2, PPARA, MSANTD3, SOX11, HERC3, PALS2,
RP11-481E4.1, RIT1, MAFF, PIP4P2, RP11-290D2.5, OR8B6P, RP11-136H13.2, RP1-168P16.3, CDH6, CENPBD2P, RP13-512J5.1, GPM6A, TAL1, ZNF807P, CGRRF1, MTND6P3, PPP2R3C, MMP24, P2RY10, RP4-635A23.3, VDAC1P8, EIF4EP4, AMN1, EYA1, RP11-747H12.5,
RP3-399J4.4, PRTFDC1, SLC4A1, HPSE, RP11-206L10.8, ANKRD55, ZC3HAV1L, PIAS2, GFI1B, RCHY1, ZNF542P, RP11-354K4.1, AGBL5, GNG11, RPL17P44, OFD1P15Y, SCFD2, MOV10L1, SLC25A37, TRIM13, POLK, CPNE8, SEC14L5, BTBD7P1, NEDD4L,
RP11-690I21.3, SVIP, ACOT13, HACD4, CHIAP2, RP11-574F21.3, HYCC1, RPSAP42, TMEM170A, MED19, NR6A1, RAC2, PET100, THEM7P, DR1, DUSP28, SSX2IP, DMAC2L, GLYATL1P2, CTC-250P20.2, STRIP2, RP11-142C4.4, KLHL34, LIMS1, NT5C3A,
NRGN, GALM, RP11-400K9.1, HCLS1, CXCR2P1, KIF2A, PF4, PTGES3L, TMEM221, ABC7-42391500H16.4, GP6, SLC35D3, LIPC, RPSAP21, DOK2, TNFSF4, DAPP1, ZNG1C, AC007906.1, NDUFAF3, CRB1, GRAP2, CABP5, PXT1, ZMYND12,
ABCC4, TMEM140, TPP2, CEP19, LRRC69, MTRNR2L7, HBQ1, RPL31P11, RP11-956J14.2, AQP10, WHAMMP2, METTL21EP, RAD51, RP11-435F17.3, GP1BA, RP1-13D10.3, GP5, TBXAS1, BET1, AP003068.18, BEND2, LMOD3, RP11-468E2.4, RP4-725G10.3, RAB33A
